Set: GOMF_ISG15_TRANSFERASE_ACTIVITY
Species: Homo sapiens
Database: MSigDB 2026.2.Hs, GO molecular function
Description: ISG15 transferase activity
Exact source: GO:0042296

Members (6):
UBE2E2, ARIH1, UBE2E1, HERC6, UBE2L6, HERC5
